Organism: Danio rerio
Source: Gene Ontology annotations
Aspect: biological process
Evidence codes: IBA biological aspect of ancestor; IEA electronic annotation; IGI genetic interaction; IMP mutant phenotype; ISS sequence or structural similarity

Genes annotated directly (16):
- ciao3 (cytosolic iron-sulfur assembly component 3): involved in, IMP PMID:31677554
- mvda (mevalonate (diphospho) decarboxylase a): acts upstream of or within, IMP PMID:34051853
- ninj1 (ninjurin 1): involved in, ISS
- nme2b.1 (NME/NM23 nucleoside diphosphate kinase 2b, tandem duplicate 1): acts upstream of or within, IMP PMID:25147336
- nrp1a (neuropilin 1a): involved in, IMP PMID:12142468
- prkd1 (protein kinase D1): acts upstream of or within, IMP PMID:23874489
- reck (reversion-inducing-cysteine-rich protein with kazal motifs): involved in, ISS
- rnf213a (ring finger protein 213a): acts upstream of or within, IMP PMID:32248732
- sars1 (seryl-tRNA synthetase 1): acts upstream of or within, IMP PMID:33351793
- sema3fb (sema domain, immunoglobulin domain (Ig), short basic domain, secreted, (semaphorin) 3Fb): acts upstream of or within, IMP PMID:40678174
- si:dkey-23k10.3 (si:dkey-23k10.3): involved in, IBA
- tspan18b (tetraspanin 18b): acts upstream of or within, IMP PMID:31097478
- twsg1b (twisted gastrulation BMP signaling modulator 1b): acts upstream of or within, IGI with ZFIN:ZDB-MRPHLNO-050119-5, ZFIN:ZDB-MRPHLNO-071005-1 PMID:23641068; IMP PMID:23641068
- ube3d (ubiquitin protein ligase E3D): acts upstream of or within, IMP PMID:32200270
- vash1 (vasohibin 1): involved in, IEA
- vash2 (vasohibin 2): involved in, IEA; IBA

Further genes annotated to more specific terms (49):
adgrb1a, adgrb2, adgrb3, apela, aplnra, aplnrb, arhgap18, bcar1, cdh5, cemip2, cnmd, dlk2, egfl6, ehd2a, elavl1a, elmo1, emilin2a, emilin2b, fgf1a, gata2a, iars1, ism1, itgb1a, kdr, kdrl,
krit1, mtdhb, oxtra, per2, ptena, ptenb, ptger3, rapgef3, rin2a, s1pr1, scg2b, si:ch211-167j9.5, sirt1, sirt2, tek, thbs1a, thbs1b, thbs2a, thbs2b, tp53, tspan18a, utp15, vegfaa, yjefn3

GO term: regulation of angiogenesis
Any process that modulates the frequency, rate or extent of angiogenesis.
Identifier: GO:0045765
Parent terms: is a regulation of anatomical structure morphogenesis; is a regulation of vasculature development
Regulates: regulates angiogenesis
Child terms with annotated genes: negative regulation of angiogenesis (21); positive regulation of angiogenesis (22); regulation of sprouting angiogenesis (14)
